UDP-xylose transmembrane transport
Rattus norvegicus, Gene Ontology annotations

The directed movement of UDP-xylose into, out of or within a cell, or between cells, by means of some agent such as a transporter or pore. UDP-xylose is a substance composed of xylose in glycosidic linkage with uridine diphosphate.

Identifier: GO:0015790
Parent terms: is a pyrimidine nucleotide-sugar transmembrane transport
Aspect: biological process
Evidence codes: IEA electronic annotation; ISO sequence orthology

Genes annotated directly (1):
- Slc35b4 (solute carrier family 35 member B4): involved in, IEA; ISO
